Organism: Homo sapiens
Source: miEAA, miRBase Seed family mature

microRNAs (1):
hsa-miR-34c-3p

microRNA set: AUCACUA
